Organism: Xenopus tropicalis
Source: Gene Ontology annotations
Aspect: biological process
Evidence codes: IBA biological aspect of ancestor; IEA electronic annotation; ISS sequence or structural similarity

Genes annotated directly (3):
- slc25a24 (solute carrier family 25 member 24): acts upstream of or within, ISS
- slc25a4 (solute carrier family 25 member 4): acts upstream of or within, IEA | involved in, IBA
- slc25a5 (solute carrier family 25 member 5): acts upstream of or within, IEA | involved in, IBA

GO term: mitochondrial ATP transmembrane transport
The process in which ATP is transported across a mitochondrial membrane, into or out of the mitochondrion.
Identifier: GO:1990544
Parent terms: is a ATP transport; is a purine-containing compound transmembrane transport; is a nucleotide transmembrane transport
